regulation of cellular macromolecule biosynthetic process
Homo sapiens, Harmonizome dataset GO Biological Process Annotations 2015

Any process that modulates the frequency, rate or extent of cellular macromolecule biosynthetic process. (Gene Ontology, GO_2000112)

Link: http://amigo.geneontology.org/amigo/term/GO:2000112
Set type: biological process

Genes (3542):
AAMDC AARS1 AATF ABCA2 ABCA7 ABCG1 ABHD14B ABL1 ABLIM1 ABLIM2 ABLIM3 ABRA ABT1 ACAD8 ACD ACER2 ACO1 ACOD1 ACTL6A ACTL6B ACTR5 ACTR8 ACVR1 ACVR1B ACVR2A
ACVR2B ACVRL1 ADAM8 ADCYAP1 ADIPOQ ADIRF ADNP ADNP2 ADRB2 AEBP1 AEBP2 AFAP1L2 AFF1 AFF3 AFF4 AGER AGO1 AGO2 AGO3 AGO4 AGRN AGT AGTR2 AHCTF1 AHI1
AHR AHRR AICDA AIM2 AIRE AJUBA AKAP17A AKIRIN2 AKNA AKT1 AKT2 ALK ALKBH4 ALX1 ALX3 ALX4 ALYREF AMH ANG ANHX ANKAR ANKRA2 ANKRD1 ANKRD17 ANKRD2
ANKRD30A ANKRD33 ANKRD42 ANKRD49 ANP32A ANXA3 ANXA4 APBB1 APBB2 APBB3 APEX1 APLP1 APOBEC1 APP AR AREG ARF4 ARFGEF1 ARGFX ARGLU1 ARHGAP22 ARHGAP35 ARHGEF11 ARHGEF2 ARID1A
ARID1B ARID2 ARID3A ARID3B ARID3C ARID4A ARID4B ARID5A ARID5B ARMCX3 ARNT ARNT2 ARRB1 ARRB2 ARX ASCC1 ASCC2 ASCC3 ASCL1 ASCL2 ASCL3 ASCL4 ASF1A ASF1B ASH1L
ASH2L ASXL1 ASXL2 ASXL3 ATAD2 ATAD2B ATF1 ATF2 ATF3 ATF4 ATF5 ATF6 ATF6B ATF7 ATF7IP ATF7IP2 ATMIN ATN1 ATOH1 ATOH7 ATOH8 ATP1B4 ATP2B4 ATP8B1 ATR
ATRX ATXN1 ATXN1L ATXN2 ATXN3 ATXN3L ATXN7 ATXN7L3 AURKB AXIN1 BACE2 BACH1 BACH2 BAHD1 BAMBI BANK1 BANP BARHL1 BARHL2 BARX1 BARX2 BASP1 BATF BATF2 BATF3
BAZ1A BAZ1B BAZ2A BAZ2B BBS7 BBX BCAS3 BCL10 BCL11A BCL11B BCL2 BCL2L12 BCL3 BCL6 BCL6B BCL7A BCL9 BCL9L BCLAF1 BCOR BCORL1 BDP1 BEND6 BEX1 BHLHA15
BHLHA9 BHLHE22 BHLHE23 BHLHE40 BHLHE41 BIRC2 BIRC5 BLM BLOC1S2 BLZF1 BMAL1 BMAL2 BMP10 BMP15 BMP2 BMP3 BMP4 BMP5 BMP6 BMP7 BMP8A BMP8B BMPR1A BMPR1B BMPR2
BNC1 BNC2 BOLL BPTF BRCA1 BRCA2 BRD2 BRD3 BRD4 BRD7 BRD8 BRD9 BRDT BRF1 BRF2 BRIP1 BRMS1 BRMS1L BRPF1 BRWD1 BRWD3 BSX BTAF1 BTF3 BTG1
BTG2 BTK BTRC BUD23 BUD31 BZW1 C14orf39 C1D C1QBP C1QTNF2 CA9 CACTIN CACYBP CALCA CALCOCO1 CALR CAMK1 CAMK1D CAMK2A CAMK2D CAMK4 CAMKK2 CAMTA1 CAMTA2 CAND1
CAND2 CAPN15 CAPN3 CAPRIN1 CAPRIN2 CARD11 CARD14 CARF CARHSP1 CARM1 CASC3 CASK CASP8AP2 CASZ1 CAT CAV1 CAVIN1 CAVIN4 CBFA2T2 CBFA2T3 CBFB CBL CBX1 CBX2 CBX3
CBX4 CBX5 CBX6 CBX7 CBX8 CBY1 CC2D1A CC2D1B CCAR1 CCAR2 CCDC59 CCDC62 CCDC85B CCDC88A CCL19 CCL21 CCL5 CCN1 CCNA1 CCNA2 CCNC CCND1 CCNE1 CCNH CCNK
CCNL1 CCNL2 CCNQ CCNT1 CCNT2 CCR7 CD28 CD36 CD38 CD3D CD40 CD80 CD86 CDAN1 CDC42 CDC45 CDC5L CDC6 CDC7 CDC73 CDCA7 CDCA7L CDH1 CDH13 CDK1
CDK11A CDK11B CDK12 CDK13 CDK2 CDK4 CDK5 CDK5R1 CDK5RAP2 CDK5RAP3 CDK7 CDK8 CDK9 CDKN1A CDKN1B CDKN1C CDKN2A CDKN2B CDON CDT1 CDX1 CDX2 CDX4 CDYL CEBPA
CEBPB CEBPD CEBPE CEBPG CEBPZ CELA1 CELF1 CELF4 CELSR2 CENPB CENPF CENPK CENPU CEP290 CER1 CERS1 CFLAR CGA CGGBP1 CHAF1B CHCHD3 CHD1 CHD2 CHD3 CHD4
CHD5 CHD6 CHD7 CHD8 CHD9 CHEK1 CHEK2 CHMP1A CHP1 CHP2 CHRD CHRDL1 CHTOP CHUK CHURC1 CHURC1-FNTB CIAO1 CIAO3 CIART CIB1 CIC CIDEA CIDEC CIITA CIPC
CIRBP CIRSR CITED1 CITED2 CITED4 CKAP2 CLOCK CLU CMKLR1 CNBP CNOT1 CNOT10 CNOT11 CNOT2 CNOT3 CNOT6 CNOT6L CNOT7 CNOT8 CNOT9 COA3 COL1A1 COMMD1 COMMD10 COMMD2
COMMD3 COMMD4 COMMD5 COMMD6 COMMD7 COMMD8 COMMD9 COPRS COPS2 COPS5 CPEB1 CPEB2 CPEB3 CRABP2 CREB1 CREB3 CREB3L1 CREB3L2 CREB3L3 CREB3L4 CREB5 CREBBP CREBL2 CREBRF CREBZF
CREG1 CREM CRIPTO CRK CRLF3 CRTC1 CRTC2 CRTC3 CRX CRY1 CRY2 CRYM CSDC2 CSDE1 CSF2 CSF3 CSNK2A1 CSNK2A2 CSRNP1 CSRNP2 CSRNP3 CSRP3 CTBP1 CTBP2 CTC1
CTCF CTCFL CTDSP1 CTH CTIF CTNNB1 CTNNBIP1 CTNND1 CTNND2 CTR9 CUL2 CUX1 CUX2 CXCL10 CXXC1 CYLD CYP1B1 CYTL1 DAB2 DAB2IP DACH1 DACH2 DACT1 DAP DAPK1
DAPK3 DAXX DAZ1 DAZL DBF4B DBP DBX1 DBX2 DCAF1 DCAF6 DCANP1 DDI2 DDIT3 DDN DDR2 DDRGK1 DDX1 DDX17 DDX20 DDX25 DDX39B DDX3X DDX41 DDX5 DDX54
DEAF1 DEDD DEDD2 DEK DENND4A DEPDC1 DGKQ DHFR DHX33 DHX36 DICER1 DIO2 DKK1 DKK3 DLL1 DLL4 DLX1 DLX2 DLX3 DLX4 DLX5 DLX6 DMAP1 DMBX1 DMRT1
DMRT2 DMRT3 DMRTA1 DMRTA2 DMRTB1 DMRTC2 DMTF1 DNA2 DNAJA3 DNAJB5 DNAJC1 DNAJC17 DNAJC2 DNM2 DNMT1 DNMT3A DNMT3B DNMT3L DNTTIP1 DNTTIP2 DOT1L DPF1 DPF2 DPF3 DPPA2
DPPA4 DPRX DPY30 DR1 DRAP1 DRD2 DRD3 DRGX DSCC1 DSG4 DTD1 DTD2 DUSP1 DUSP22 DUSP26 DUX1 DUX4L4 DUXA DVL1 DVL2 DVL3 DYNLL1 DYRK1B DYRK2 E2F1
E2F2 E2F3 E2F4 E2F5 E2F6 E2F7 E2F8 E4F1 EAF1 EAF2 EAPP EBF1 EBF2 EBF3 EBF4 ECD ECM1 ECSIT EDA EDA2R EDF1 EDN1 EDNRB EDRF1 EED
EEF1A1 EEF1D EEF2 EEFSEC EFCAB6 EFEMP1 EFNA1 EGF EGFR EGLN1 EGLN2 EGLN3 EGR1 EGR2 EGR3 EGR4 EHF EHMT1 EHMT2 EID1 EID2 EID2B EID3 EIF1 EIF1B
EIF2A EIF2AK1 EIF2AK2 EIF2AK3 EIF2AK4 EIF2B1 EIF2B2 EIF2B3 EIF2B4 EIF2B5 EIF2S1 EIF3A EIF3B EIF3C EIF3CL EIF3D EIF3E EIF3F EIF3G EIF3H EIF3I EIF3J EIF3K EIF3L EIF3M
EIF4A2 EIF4A3 EIF4B EIF4E EIF4E1B EIF4E2 EIF4E3 EIF4EBP1 EIF4EBP2 EIF4EBP3 EIF4G1 EIF4G2 EIF4G3 EIF4H EIF5 EIF5A EIF5A2 EIF5AL1 EIF5B ELANE ELAVL1 ELAVL2 ELF1 ELF2 ELF3
ELF4 ELF5 ELK1 ELK3 ELK4 ELL ELL2 ELL3 ELOA ELOA2 ELOA3BP ELOA3DP ELOB ELOC ELOF1 ELP1 ELP2 ELP3 ELP4 ELP5 ELP6 EMSY EMX1 EMX2 EN1
EN2 ENC1 ENG ENO1 ENPP1 ENPP7 ENY2 EOMES EP300 EPAS1 EPC1 EPC2 EPCAM EPHA5 EPM2AIP1 EPO EPRS1 ERBB2 ERBB4 ERC1 ERCC2 ERCC3 ERCC6 EREG ERF
ERG ERN1 ERN2 ESCO1 ESCO2 ESF1 ESR1 ESR2 ESRRA ESRRB ESRRG ESX1 ETF1 ETS1 ETS2 ETV1 ETV2 ETV3 ETV3L ETV4 ETV5 ETV6 ETV7 EVX1 EVX2
EWSR1 EYA1 EYA2 EYA3 EYA4 EZH1 EZH2 F2R F2RL1 FABP4 FADD FADS1 FAM120B FAM170A FASLG FBXO5 FBXW11 FBXW7 FECH FER FERD3L FEV FEZF1 FEZF2 FGF1
FGF10 FGF2 FGF23 FGF4 FGF8 FGF9 FGFR1 FGFR2 FGFR3 FGFR4 FHIT FHL2 FHL5 FHOD1 FIGLA FIZ1 FKTN FLCN FLI1 FLII FLNA FMR1 FNIP1 FNIP2 FOS
FOSB FOSL1 FOSL2 FOXA1 FOXA2 FOXA3 FOXB1 FOXB2 FOXC1 FOXC2 FOXD1 FOXD2 FOXD3 FOXD4 FOXD4L1 FOXD4L3 FOXD4L4 FOXD4L5 FOXD4L6 FOXE1 FOXE3 FOXF1 FOXF2 FOXG1 FOXH1
FOXI1 FOXI2 FOXI3 FOXJ1 FOXJ2 FOXJ3 FOXK1 FOXK2 FOXL1 FOXL2 FOXM1 FOXN1 FOXN2 FOXN3 FOXN4 FOXO1 FOXO3 FOXO4 FOXP1 FOXP2 FOXP3 FOXP4 FOXQ1 FOXR1 FOXR2
FOXS1 FRYL FSHB FST FSTL1 FSTL3 FUBP1 FUBP3 FXR1 FXR2 FZD1 FZD2 FZD4 FZD5 FZD6 FZD7 FZD8 GABPA GABPB1 GABPB2 GAL GALR1 GALR2 GALR3 GAPDH
GAS6 GAS7 GATA1 GATA2 GATA3 GATA4 GATA5 GATA6 GATAD1 GATAD2A GATAD2B GATC GBX1 GBX2 GCFC2 GCG GCK GCLC GCM1 GCM2 GCN1 GDF1 GDF2 GDF5 GDF6
GDF7 GDF9 GDNF GFI1 GFI1B GFPT1 GIGYF2 GJA1 GLI1 GLI2 GLI3 GLI4 GLIS1 GLIS2 GLIS3 GLMP GLO1 GLRX2 GMCL1 GMEB1 GMEB2 GMNN GNL3 GON4L GPBP1
GPBP1L1 GPER1 GPS2 GRB10 GRB7 GREM1 GREM2 GRHL1 GRHL2 GRHL3 GRIN1 GRIP1 GRM5 GSC GSC2 GSK3A GSK3B GSX1 GSX2 GTF2A1 GTF2A1L GTF2A2 GTF2B GTF2E1 GTF2E2
GTF2F1 GTF2F2 GTF2H1 GTF2H3 GTF2H4 GTF2H5 GTF2I GTF2IRD1 GTF2IRD2 GTF2IRD2B GTF3A GTPBP4 GUF1 GZF1 H1-5 H2AZ1 HABP4 HACE1 HAND1 HAND2 HAS3 HAT1 HAX1 HBE1 HBEGF
HBP1 HBZ HCFC1 HCFC2 HCK HCRT HDAC1 HDAC10 HDAC11 HDAC2 HDAC3 HDAC4 HDAC5 HDAC6 HDAC7 HDAC8 HDAC9 HDGF HDGFL1 HEATR1 HELLS HELT HELZ2 HES1 HES2
HES3 HES4 HES5 HES6 HES7 HESX1 HEXB HEXIM1 HEXIM2 HEY1 HEY2 HEYL HFE HGF HHATL HHEX HIC1 HIC2 HIF1A HIF1AN HIF3A HINFP HINT1 HIP1 HIPK1
HIPK2 HIPK3 HIRA HIVEP1 HIVEP2 HIVEP3 HJV HLF HLTF HLX HMBOX1 HMG20A HMG20B HMGA1 HMGA2 HMGB1 HMGB2 HMGB3 HMGB4 HMGN1 HMGN5 HMGXB4 HMOX1 HMX1 HMX2
HMX3 HNF1A HNF1B HNF4A HNF4G HNRNPA2B1 HNRNPAB HNRNPD HNRNPDL HNRNPK HNRNPUL1 HOMEZ HOPX HOXA1 HOXA10 HOXA11 HOXA13 HOXA2 HOXA3 HOXA4 HOXA5 HOXA6 HOXA7 HOXA9 HOXB1
HOXB13 HOXB2 HOXB3 HOXB4 HOXB5 HOXB6 HOXB7 HOXB8 HOXB9 HOXC10 HOXC11 HOXC12 HOXC13 HOXC4 HOXC5 HOXC6 HOXC8 HOXC9 HOXD1 HOXD10 HOXD11 HOXD12 HOXD13 HOXD3 HOXD4
HOXD8 HOXD9 HP1BP3 HR HRAS HRG HSBP1 HSF1 HSF2 HSF4 HSF5 HSPA5 HSPA8 HSPB1 HTATIP2 HTATSF1 HUS1 HYAL2 IARS1 IARS2 ICAM1 ICE1 ICE2 ID1 ID2
ID3 ID4 IFI16 IFI27 IFNA2 IFNAR2 IFNB1 IFNG IFNK IFNL1 IFT57 IFT74 IGBP1 IGF1 IGF1R IGF2 IGF2BP1 IGF2BP2 IGF2BP3 IGFBP5 IGHMBP2 IGSF1 IHH IKBKB IKBKG
IKZF1 IKZF2 IKZF3 IKZF4 IKZF5 IL10 IL11 IL16 IL17A IL17F IL1A IL1B IL2 IL23A IL25 IL26 IL3 IL31RA IL33 IL4 IL5 IL6 ILF2 ILF3 ILK
ILKAP IMP3 IMPACT ING1 ING2 ING3 ING4 ING5 INHBA INO80 INO80B INO80C INO80D INO80E INPP5K INS INSIG1 INSIG2 INSM1 INSM2 INSR IRAK1 IRAK1BP1 IRAK2 IRAK3
IREB2 IRF1 IRF2 IRF2BP1 IRF2BP2 IRF2BPL IRF3 IRF4 IRF5 IRF6 IRF7 IRF8 IRF9 IRS1 IRS2 IRX1 IRX2 IRX3 IRX4 IRX5 IRX6 ISL1 ISL2 ISX ITCH
ITGA2 ITGA6 ITGA8 ITGB1BP1 ITGB2 ITGB3BP ITM2B IWS1 JADE1 JAG1 JAK2 JAK3 JARID2 JAZF1 JDP2 JMJD1C JMJD6 JMY JUN JUNB JUND JUP KANK1 KANK2 KAT2A
KAT2B KAT5 KAT6A KAT6B KAT7 KAT8 KCNIP3 KCTD1 KCTD13 KDM1A KDM1B KDM2A KDM2B KDM3A KDM3B KDM4A KDM4B KDM4C KDM4D KDM4E KDM5A KDM5B KDM5C KDM6B KDM7A
KDM8 KEAP1 KHDRBS1 KHDRBS2 KHDRBS3 KHSRP KIT KITLG KLF1 KLF10 KLF11 KLF12 KLF13 KLF15 KLF16 KLF17 KLF2 KLF3 KLF4 KLF5 KLF6 KLF7 KLF8 KLF9 KLHL25
KLHL31 KMT2A KMT2B KMT2C KMT2D KMT2E KMT5A KMT5B KMT5C KPNA6 KRABD1 KRABD2 KRABD4 KRABD5 KRAS KRT17 L3MBTL1 L3MBTL2 L3MBTL3 L3MBTL4 LANCL2 LARP1 LARP4B LARP6 LARS1
LARS2 LBH LBX1 LBX2 LCOR LCORL LDB1 LDB2 LEF1 LEFTY1 LEO1 LEP LEUTX LGR4 LHX1 LHX2 LHX3 LHX4 LHX5 LHX6 LHX8 LHX9 LIF LIG3 LILRB1
LIMD1 LIMS1 LIN28A LIN28B LIN54 LITAF LMCD1 LMO1 LMO2 LMO3 LMO4 LMX1A LMX1B LONP1 LOXL2 LOXL3 LPIN1 LPIN2 LPIN3 LPXN LRIF1 LRP5 LRP6 LRP8 LRPPRC
LRRFIP1 LSM14A LSM14B LTF LUM LYL1 LZTR1 LZTS1 MACC1 MACROH2A1 MACROH2A2 MAD2L2 MAEL MAF MAF1 MAFA MAFB MAFF MAFG MAFK MAGEA1 MAGED1 MAGOH MAK MALSU1
MALT1 MAML1 MAML2 MAML3 MAMLD1 MAMSTR MAP2K1 MAP2K3 MAP2K4 MAP2K5 MAP2K6 MAP3K10 MAP3K13 MAP3K2 MAP3K7 MAP3K9 MAPK1 MAPK10 MAPK11 MAPK12 MAPK13 MAPK14 MAPK15 MAPK3 MAPK7
MAPK8 MAPK8IP1 MAPK9 MAPKAPK5 MAPRE3 MAS1 MAVS MAX MAZ MBD1 MBD2 MBD3 MBD3L1 MBD3L3 MBD3L4 MBTD1 MBTPS2 MC1R MCF2L MCIDAS MCRS1 MCTS1 MDFI MDFIC MDK
MDM2 MDM4 MEAF6 MECOM MECP2 MED1 MED10 MED11 MED12 MED12L MED13 MED13L MED14 MED15 MED16 MED17 MED18 MED19 MED20 MED21 MED22 MED23 MED24 MED25 MED26
MED27 MED28 MED29 MED30 MED31 MED4 MED6 MED7 MED8 MED9 MEF2A MEF2C MEF2D MEGF8 MEIS1 MEIS2 MEIS3 MEN1 MEOX1 MEOX2 MEPCE MESP1 MESP2 MET METAP1
MGA MICAL2 MID2 MIDEAS MIER1 MIER2 MIER3 MIF4GD MISO1 MITF MIXL1 MKNK1 MKNK2 MKX MLIP MLLT1 MLLT10 MLLT11 MLLT3 MLLT6 MLX MLXIP MLXIPL MMP14 MMS19
MNAT1 MNDA MNT MNX1 MORF4L1 MORF4L2 MOSPD1 MOV10 MPHOSPH8 MPV17L2 MRE11 MRGBP MRPL12 MRTFA MRTFB MSC MSGN1 MSL3 MSRB2 MSTN MSX1 MSX2 MT3 MTA1 MTA2
MTA3 MTDH MTERF1 MTERF2 MTERF3 MTERF4 MTF1 MTF2 MTG1 MTG2 MTIF2 MTOR MTPN MTRF1 MUC1 MUSK MXD1 MXD3 MXD4 MXI1 MYB MYBBP1A MYBL1 MYBL2 MYC
MYCBP MYCBP2 MYCL MYCN MYDGF MYF5 MYF6 MYH6 MYNN MYO6 MYOCD MYOD1 MYOG MYPOP MYRF MYSM1 MYT1 MYT1L MZF1 N4BP2L2 NAA15 NAA16 NAB1 NAB2 NACA
NACC1 NACC2 NAMPT NANOG NANOS1 NANOS2 NANOS3 NAT14 NBN NCBP1 NCBP2 NCK1 NCK2 NCOA1 NCOA2 NCOA3 NCOA4 NCOA5 NCOA6 NCOA7 NCOR1 NCOR2 NDN NDP NDUFA13
NECAB3 NEDD4 NEDD4L NEDD8 NEK4 NELFA NELFB NELFCD NELFE NEO1 NEURL1 NEUROD1 NEUROD2 NEUROD4 NEUROD6 NEUROG1 NEUROG2 NEUROG3 NF2 NFAM1 NFAT5 NFATC1 NFATC2 NFATC2IP NFATC3
NFATC4 NFE2 NFE2L1 NFE2L2 NFE2L3 NFE4 NFIA NFIB NFIC NFIL3 NFIX NFKB1 NFKB2 NFKBIA NFKBIB NFKBID NFKBIL1 NFKBIZ NFRKB NFX1 NFXL1 NFYA NFYB NFYC NGDN
NGF NHLH1 NHLH2 NIBAN1 NIF3L1 NIPBL NKAP NKRF NKX1-2 NKX2-1 NKX2-2 NKX2-3 NKX2-4 NKX2-5 NKX2-6 NKX2-8 NKX3-1 NKX3-2 NKX6-1 NKX6-2 NKX6-3 NLK NLRC3 NLRC4 NLRC5
NLRP12 NLRP3 NOBOX NOC2L NOCT NOD1 NOD2 NODAL NOG NOL11 NONO NOS1 NOSTRIN NOTCH1 NOTCH2 NOTCH3 NOTCH4 NOTO NOX4 NPAS1 NPAS2 NPAS3 NPAS4 NPAT NPM1
NPM2 NPNT NR0B1 NR0B2 NR1D1 NR1D2 NR1H2 NR1H3 NR1H4 NR1I2 NR1I3 NR2C1 NR2C2 NR2E1 NR2E3 NR2F1 NR2F2 NR2F6 NR3C1 NR3C2 NR4A1 NR4A2 NR4A3 NR5A1 NR5A2
NR6A1 NRARP NRBF2 NRF1 NRG1 NRIP1 NRIP2 NRL NSD1 NSD2 NSD3 NSUN4 NTF3 NTRK1 NTRK3 NUCLEOLIN NUFIP1 NUP62 NUPR1 OGA OGFOD1 OGG1 OGT OLIG1 OLIG2
OLIG3 ONECUT1 ONECUT2 ONECUT3 OPRD1 OR7D2 ORC1 ORC2 OSM OSR1 OSR2 OTP OTUD7B OTULIN OTX1 OTX2 OVOL1 OVOL2 OVOL3 P2RY1 PA2G4 PABPC1 PADI2 PADI4 PADI6
PAF1 PAIP1 PAIP2 PAIP2B PAK3 PAK6 PARK7 PARM1 PARP1 PARP10 PARP14 PARP15 PASK PATL2 PATZ1 PAWR PAX1 PAX2 PAX3 PAX4 PAX5 PAX6 PAX7 PAX8 PAX9
PAXBP1 PAXIP1 PBRM1 PBX1 PBX2 PBX3 PBX4 PBXIP1 PCBD1 PCBD2 PCGF1 PCGF2 PCGF3 PCGF5 PCGF6 PCID2 PCNA PDCD4 PDE2A PDE8A PDGFA PDGFB PDGFC PDGFRA PDGFRB
PDLIM1 PDPK1 PDS5A PDX1 PEG3 PELI1 PELP1 PER1 PER2 PER3 PERM1 PEX14 PEX2 PF4 PFDN1 PFDN5 PFN1 PGBD1 PGR PHB1 PHB2 PHF1 PHF10 PHF11 PHF12
PHF14 PHF19 PHF2 PHF20 PHF21A PHF5A PHF6 PHF8 PHIP PHOX2A PHOX2B PHTF1 PHTF2 PIAS1 PIAS2 PIAS3 PIAS4 PICALM PID1 PIDD1 PIF1 PIK3R1 PIK3R2 PIM1 PIM2
PINK1 PINX1 PIR PITX1 PITX2 PITX3 PIWIL1 PIWIL2 PIWIL3 PIWIL4 PKD1 PKD2 PKHD1 PKIA PKIG PKN1 PKN2 PKNOX1 PKNOX2 PLA2G10 PLA2G1B PLAC8 PLAG1 PLAGL1 PLAGL2
PLCB1 PLK1 PLK3 PLPP3 PLSCR1 PML PNN PNRC1 PNRC2 POFUT1 POGK POLA1 POLDIP3 POLR2A POLR2D POLR2G POLR2K POLR2L POLR3C POLR3F POLR3G POMC POT1 POU1F1 POU2AF1
POU2F1 POU2F2 POU2F3 POU3F1 POU3F2 POU3F3 POU3F4 POU4F1 POU4F2 POU4F3 POU5F1 POU5F1B POU5F2 POU6F1 POU6F2 PPARA PPARD PPARG PPARGC1A PPARGC1B PPID PPIE PPM1A PPM1F PPP1CA
PPP1CB PPP1R12A PPP1R13L PPP1R15A PPP1R3B PPP1R3D PPP1R3F PPP1R3G PPP1R8 PPP2CA PPP2R1A PPP3CA PPP3CB PPP3R1 PPRC1 PQBP1 PRAME PRAMEF1 PRAMEF15 PRAMEF16 PRAMEF17 PRAMEF2 PRAMEF22 PRAMEF6 PRDM1
PRDM10 PRDM12 PRDM13 PRDM14 PRDM15 PRDM16 PRDM2 PRDM4 PRDM5 PRDM6 PRDM7 PRDM8 PRDM9 PRDX3 PRDX5 PREB PRG3 PRICKLE1 PRKAA1 PRKAA2 PRKAR1A PRKCB PRKCH PRKCI PRKCQ
PRKCZ PRKD1 PRKD2 PRKDC PRKN PRMT1 PRMT2 PRMT3 PRMT5 PRMT6 PRMT7 PRMT8 PRNP PROP1 PROX1 PROX2 PRPF6 PRR13 PRR16 PRRX1 PRRX2 PSEN1 PSIP1 PSMA6 PSMC5
PSMD10 PSMD9 PSPC1 PSRC1 PSTK PTCD3 PTCH1 PTEN PTF1A PTGES2 PTGIS PTH PTHLH PTK2B PTOV1 PTPN14 PTPRK PTTG1 PUF60 PUM1 PUM2 PUM3 PURA PURB PUS1
PXYLP1 PYCARD PYDC1 PYGO1 PYM1 QKI RAB7B RAC1 RACK1 RAD17 RAD21 RAI1 RALGAPA1 RAMP1 RAMP3 RAN RARA RARB RARG RASD1 RASL11A RAX RAX2 RB1 RB1CC1
RBBP4 RBBP5 RBBP7 RBBP8 RBCK1 RBFOX2 RBL1 RBL2 RBM15 RBM15B RBM3 RBM39 RBM4 RBM4B RBM8A RBMS3 RBMX RBMXL1 RBPJ RBPJL RBPMS RBX1 RCAN1 RCBTB1 RCOR1
RCOR2 RCOR3 RECQL5 REL RELA RELB RELN RERE REST RET REXO4 RFC1 RFX1 RFX2 RFX3 RFX4 RFX5 RFX6 RFX7 RFX8 RFXANK RFXAP RGCC RGMA RGMB
RGS14 RGS2 RHEBL1 RHOG RHOH RHOQ RHOXF1 RHOXF2 RHOXF2B RIDA RIGI RING1 RIOX1 RIOX2 RIPK1 RIPK2 RIPK3 RIPPLY1 RIPPLY3 RITA1 RLF RLIM RNASEL RNF10 RNF111
RNF139 RNF14 RNF141 RNF168 RNF187 RNF2 RNF20 RNF25 RNF31 RNF4 RNF41 RNF6 RNF8 ROR2 RORA RORC RPAP2 RPL13A RPL38 RPL6 RPRD1A RPRD1B RPS14 RPS27A RPS27L
RPS3 RPS4X RPS5 RPS6KA1 RPS6KA2 RPS6KA3 RPS6KA4 RPS6KA5 RPS6KA6 RPS6KB1 RPS6KB2 RPS9 RPTOR RREB1 RRM2 RRN3 RRP8 RSF1 RTF1 RTRAF RUNX1 RUNX1T1 RUNX2 RUNX3 RUVBL1
RUVBL2 RWDD3 RXRA RXRB RXRG RYBP RYR2 S100A1 S100A11 S100A12 S100A8 S100A9 S1PR1 SACK1G SAFB SAFB2 SALL1 SALL2 SALL3 SALL4 SAMD11 SAMD4A SAMD4B SAP130 SAP18
SAP25 SAP30 SAP30BP SAP30L SARNP SATB1 SATB2 SBNO1 SBNO2 SCAI SCAND1 SCAND3 SCAP SCGB1A1 SCMH1 SCML1 SCML2 SCML4 SCRT1 SCRT2 SCX SCYL1 SEC14L2 SECISBP2 SELENOS
SELENOT SEMA4D SENP1 SENP2 SEPSECS SERP1 SERPINE1 SERPINF2 SERTAD1 SERTAD2 SERTAD3 SET SETD1A SETD1B SETD2 SETD3 SETD6 SETD7 SETDB1 SETDB2 SETSIP SETX SF1 SFMBT1 SFMBT2
SFPQ SFRP1 SFRP2 SFRP4 SFRP5 SFSWAP SGF29 SGK1 SH2B1 SHC1 SHH SHOX SHOX2 SIGIRR SIM1 SIM2 SIN3A SIN3B SIRT1 SIRT2 SIRT4 SIRT5 SIRT7 SIX1 SIX2
SIX3 SIX4 SIX5 SIX6 SKAP1 SKI SKIC8 SKIL SKOR1 SKOR2 SLA2 SLC11A1 SLC26A3 SLC2A4RG SLC30A9 SLC39A5 SLC40A1 SLC51B SLC9A1 SLIRP SLTM SMAD1 SMAD2 SMAD3 SMAD4
SMAD5 SMAD6 SMAD7 SMAD9 SMARCA1 SMARCA2 SMARCA4 SMARCA5 SMARCAD1 SMARCAL1 SMARCB1 SMARCC1 SMARCC2 SMARCD1 SMARCD2 SMARCD3 SMARCE1 SMC1A SMC3 SMO SMURF1 SMURF2 SMYD1 SMYD2 SMYD3
SNAI1 SNAI2 SNAI3 SNAPC1 SNAPC2 SNAPC3 SNAPC4 SNAPC5 SNCA SND1 SNF8 SNIP1 SNW1 SNX6 SOAT1 SOD2 SOHLH1 SORBS1 SORBS3 SOST SOX1 SOX10 SOX11 SOX12 SOX13
SOX14 SOX15 SOX17 SOX18 SOX2 SOX21 SOX3 SOX30 SOX4 SOX5 SOX6 SOX7 SOX8 SOX9 SP1 SP100 SP110 SP140 SP140L SP2 SP3 SP4 SP5 SP6 SP7
SP8 SP9 SPAG8 SPATA24 SPDEF SPEN SPHK1 SPI1 SPIB SPIC SPZ1 SQSTM1 SRA1 SRC SRCAP SREBF1 SREBF2 SRF SRFBP1 SRP9 SRRT SRSF1 SRSF10 SRY SS18
SS18L1 SSBP2 SSBP3 SSRP1 SSU72 SSX1 SSX3 SSX5 SSX7 ST18 STAG2 STAT1 STAT2 STAT3 STAT4 STAT5A STAT5B STAT6 STING1 STK16 STK36 STN1 STOML2 STRAP STRN3
SUB1 SUDS3 SUFU SUMO1 SUPT16H SUPT3H SUPT4H1 SUPT5H SUPT6H SUPT7L SUV39H1 SUV39H2 SUZ12 SVIP SYK SYNCRIP TAB1 TAB2 TAB3 TACO1 TADA1 TADA2A TADA2B TADA3 TAF1
TAF10 TAF11 TAF12 TAF13 TAF15 TAF1A TAF1B TAF1C TAF1D TAF1L TAF2 TAF3 TAF4 TAF4B TAF5 TAF5L TAF6 TAF6L TAF7 TAF7L TAF8 TAF9 TAF9B TAGLN3 TAL1
TAL2 TARBP1 TARBP2 TARDBP TASP1 TAX1BP1 TBK1 TBL1X TBL1XR1 TBL1Y TBP TBPL1 TBPL2 TBR1 TBX1 TBX10 TBX15 TBX18 TBX19 TBX2 TBX20 TBX21 TBX22 TBX3 TBX4
TBX5 TBX6 TBXT TCEA1 TCEA2 TCEA3 TCEAL1 TCEAL2 TCEAL3 TCEAL4 TCEAL5 TCEAL7 TCEAL8 TCEANC TCERG1 TCF12 TCF15 TCF19 TCF20 TCF21 TCF24 TCF25 TCF3 TCF4 TCF7
TCF7L1 TCF7L2 TCFL5 TCP10L TDG TEAD1 TEAD2 TEAD3 TEAD4 TEF TEFM TENM1 TERF1 TERF2 TERF2IP TERT TESC TET1 TET2 TET3 TFAM TFAP2A TFAP2B TFAP2C TFAP2D
TFAP2E TFAP4 TFB1M TFB2M TFCP2 TFCP2L1 TFDP1 TFDP2 TFDP3 TFE3 TFEB TFEC TFIP11 TFPT TGFB1 TGFB1I1 TGFB3 TGFBR1 TGFBR3 TGFBRAP1 TGIF1 TGIF2LX TGIF2LY TGS1 THAP1
THAP11 THAP7 THBS1 THOC1 THOC5 THRA THRAP3 THRB THRSP TIA1 TIAL1 TICAM1 TICRR TIMELESS TINF2 TIPIN TIRAP TLE1 TLE2 TLE3 TLE4 TLE5 TLE6 TLR2 TLR3
TLR4 TLR9 TLX1 TLX2 TLX3 TMEM100 TMEM229A TMEM59 TMF1 TMPO TNF TNFAIP1 TNFAIP3 TNFRSF11A TNFRSF1A TNFRSF4 TNFSF11 TNFSF18 TNFSF4 TNFSF8 TNIP1 TNIP2 TNKS TNKS2 TNNI2
TNP1 TNRC18 TNRC6A TNRC6B TNRC6C TOB1 TOM1L1 TOP2A TOPORS TOX TOX2 TOX3 TOX4 TP53 TP53BP1 TP53INP1 TP53INP2 TP63 TP73 TPR TRADD TRAF1 TRAF2 TRAF3 TRAF5
TRAF6 TRAF7 TRAK1 TRAK2 TRAP1 TRAPPC2 TRERF1 TRIAP1 TRIB1 TRIB3 TRIM11 TRIM13 TRIM14 TRIM15 TRIM16 TRIM21 TRIM22 TRIM24 TRIM25 TRIM26 TRIM27 TRIM28 TRIM29 TRIM31 TRIM32
TRIM33 TRIM34 TRIM37 TRIM38 TRIM40 TRIM5 TRIM52 TRIM62 TRIM71 TRIM8 TRIP4 TRIP6 TRMT6 TRNAU1AP TRNP1 TRPS1 TRRAP TSC1 TSC2 TSC22D1 TSC22D2 TSC22D3 TSC22D4 TSFM TSG101
TSHZ1 TSHZ2 TSHZ3 TSPYL2 TSSK4 TTC21B TTC5 TTF1 TTF2 TULP3 TULP4 TUT4 TWIST1 TWIST2 TWSG1 TXK TXLNG TXN TXNIP TYMS UBA52 UBB UBC UBE2D1 UBE2D2
UBE2D3 UBE2I UBE2L3 UBE2N UBE3A UBN1 UBN2 UBP1 UBR2 UBTF UCHL5 UCN UCP1 UFL1 UHMK1 UHRF1 UIMC1 UNCX UPF1 UPF3A UPF3B UQCC1 UQCC2 URI1 USF1
USF2 USP13 USP15 USP16 USP2 USP21 USP22 USP3 USP47 USP51 USP7 USP9X USP9Y UTF1 UTP15 UTP4 UXT VARS1 VARS2 VAV1 VAX1 VAX2 VDR VEGFA VENTX
VEZF1 VGLL1 VGLL2 VGLL3 VGLL4 VHL VIPAS39 VLDLR VOPP1 VPS25 VPS36 VPS72 VSIR VSX1 VSX2 WAC WAPL WASL WBP2 WDR5 WDR77 WDTC1 WFS1 WIZ WNT1
WNT10B WNT11 WNT2 WNT3A WNT4 WNT5A WNT6 WNT7A WNT8A WRAP53 WRNIP1 WT1 WTIP WWC1 WWC2 WWC3 WWOX WWP1 WWP2 WWTR1 XBP1 XCL1 XPO1 XRCC5 XRCC6
XRN2 YAF2 YAP1 YBX1 YBX2 YBX3 YEATS2 YEATS4 YLPM1 YWHAB YWHAH YWHAQ YY1 YY1AP1 YY2 ZBED3 ZBED6 ZBTB1 ZBTB10 ZBTB11 ZBTB12 ZBTB14 ZBTB16 ZBTB17 ZBTB18
ZBTB2 ZBTB20 ZBTB21 ZBTB22 ZBTB24 ZBTB25 ZBTB26 ZBTB3 ZBTB32 ZBTB33 ZBTB34 ZBTB35 ZBTB37 ZBTB38 ZBTB39 ZBTB4 ZBTB40 ZBTB41 ZBTB42 ZBTB43 ZBTB44 ZBTB45 ZBTB46 ZBTB47 ZBTB48
ZBTB49 ZBTB5 ZBTB6 ZBTB7A ZBTB7B ZBTB8A ZBTB8B ZBTB9 ZC3H12A ZC3H8 ZCCHC12 ZEB1 ZEB2 ZFAT ZFHX2 ZFHX3 ZFHX4 ZFP1 ZFP14 ZFP2 ZFP28 ZFP3 ZFP30 ZFP36 ZFP36L1
ZFP36L2 ZFP37 ZFP41 ZFP42 ZFP57 ZFP62 ZFP64 ZFP69 ZFP69B ZFP82 ZFP90 ZFP92 ZFPL1 ZFPM1 ZFPM2 ZFX ZFY ZFYVE16 ZGLP1 ZGPAT ZHX1 ZHX2 ZHX3 ZIC1 ZIC2
ZIC3 ZIC5 ZIK1 ZIM2 ZIM3 ZKSCAN1 ZKSCAN2 ZKSCAN3 ZKSCAN4 ZKSCAN5 ZKSCAN7 ZKSCAN8 ZMIZ1 ZMIZ2 ZMYM2 ZMYND11 ZMYND15 ZMYND8 ZNF10 ZNF100 ZNF101 ZNF107 ZNF112 ZNF114 ZNF117
ZNF12 ZNF121 ZNF124 ZNF132 ZNF133 ZNF134 ZNF135 ZNF136 ZNF138 ZNF14 ZNF140 ZNF141 ZNF142 ZNF143 ZNF146 ZNF148 ZNF154 ZNF155 ZNF157 ZNF16 ZNF160 ZNF165 ZNF169 ZNF17 ZNF174
ZNF175 ZNF18 ZNF180 ZNF181 ZNF182 ZNF184 ZNF189 ZNF19 ZNF195 ZNF197 ZNF2 ZNF20 ZNF200 ZNF202 ZNF205 ZNF207 ZNF208 ZNF211 ZNF212 ZNF213 ZNF214 ZNF215 ZNF217 ZNF219 ZNF22
ZNF221 ZNF222 ZNF223 ZNF224 ZNF225 ZNF226 ZNF227 ZNF229 ZNF23 ZNF230 ZNF232 ZNF233 ZNF234 ZNF235 ZNF236 ZNF239 ZNF24 ZNF248 ZNF25 ZNF250 ZNF251 ZNF253 ZNF254 ZNF256 ZNF257
ZNF26 ZNF260 ZNF263 ZNF264 ZNF266 ZNF267 ZNF268 ZNF273 ZNF274 ZNF275 ZNF276 ZNF277 ZNF28 ZNF280A ZNF280B ZNF280C ZNF280D ZNF281 ZNF282 ZNF283 ZNF284 ZNF285 ZNF286A ZNF286B ZNF287
ZNF292 ZNF296 ZNF3 ZNF30 ZNF300 ZNF302 ZNF304 ZNF311 ZNF316 ZNF317 ZNF318 ZNF319 ZNF32 ZNF320 ZNF322 ZNF324 ZNF324B ZNF326 ZNF329 ZNF331 ZNF333 ZNF334 ZNF335 ZNF337 ZNF33A
ZNF33B ZNF34 ZNF341 ZNF343 ZNF345 ZNF347 ZNF35 ZNF350 ZNF354A ZNF354B ZNF354C ZNF358 ZNF362 ZNF366 ZNF367 ZNF37A ZNF382 ZNF383 ZNF384 ZNF385A ZNF391 ZNF394 ZNF395 ZNF396 ZNF397
ZNF398 ZNF404 ZNF407 ZNF408 ZNF41 ZNF410 ZNF414 ZNF415 ZNF416 ZNF417 ZNF418 ZNF419 ZNF420 ZNF423 ZNF425 ZNF426 ZNF429 ZNF43 ZNF430 ZNF431 ZNF432 ZNF433 ZNF436 ZNF438 ZNF439
ZNF44 ZNF440 ZNF441 ZNF442 ZNF443 ZNF444 ZNF445 ZNF446 ZNF449 ZNF45 ZNF451 ZNF454 ZNF460 ZNF461 ZNF462 ZNF467 ZNF468 ZNF469 ZNF470 ZNF471 ZNF473 ZNF479 ZNF48 ZNF480 ZNF483
ZNF484 ZNF485 ZNF486 ZNF488 ZNF490 ZNF491 ZNF492 ZNF493 ZNF496 ZNF497 ZNF500 ZNF501 ZNF502 ZNF503 ZNF506 ZNF507 ZNF510 ZNF511 ZNF512 ZNF512B ZNF513 ZNF514 ZNF516 ZNF517 ZNF518A
ZNF518B ZNF519 ZNF521 ZNF524 ZNF526 ZNF527 ZNF528 ZNF529 ZNF530 ZNF532 ZNF534 ZNF536 ZNF540 ZNF541 ZNF543 ZNF544 ZNF546 ZNF547 ZNF548 ZNF549 ZNF550 ZNF551 ZNF552 ZNF554 ZNF555
ZNF556 ZNF557 ZNF558 ZNF559 ZNF560 ZNF561 ZNF562 ZNF563 ZNF564 ZNF565 ZNF566 ZNF567 ZNF568 ZNF569 ZNF57 ZNF570 ZNF571 ZNF572 ZNF573 ZNF574 ZNF575 ZNF576 ZNF577 ZNF578 ZNF579
ZNF580 ZNF581 ZNF582 ZNF583 ZNF584 ZNF585A ZNF585B ZNF586 ZNF587 ZNF587B ZNF589 ZNF592 ZNF593 ZNF594 ZNF596 ZNF597 ZNF599 ZNF600 ZNF605 ZNF606 ZNF607 ZNF610 ZNF611 ZNF613 ZNF614
ZNF615 ZNF616 ZNF618 ZNF619 ZNF620 ZNF621 ZNF623 ZNF624 ZNF625 ZNF626 ZNF627 ZNF628 ZNF629 ZNF630 ZNF638 ZNF639 ZNF641 ZNF644 ZNF646 ZNF648 ZNF649 ZNF652 ZNF653 ZNF654 ZNF655
ZNF658 ZNF660 ZNF662 ZNF664 ZNF665 ZNF667 ZNF668 ZNF669 ZNF670 ZNF671 ZNF672 ZNF674 ZNF675 ZNF676 ZNF677 ZNF679 ZNF680 ZNF681 ZNF682 ZNF683 ZNF684 ZNF687 ZNF688 ZNF689 ZNF69
ZNF692 ZNF695 ZNF696 ZNF697 ZNF699 ZNF7 ZNF70 ZNF700 ZNF701 ZNF703 ZNF705A ZNF705D ZNF705G ZNF707 ZNF708 ZNF709 ZNF71 ZNF710 ZNF711 ZNF713 ZNF714 ZNF716 ZNF718 ZNF721 ZNF726
ZNF727 ZNF728 ZNF729 ZNF730 ZNF732 ZNF735 ZNF736 ZNF737 ZNF74 ZNF740 ZNF746 ZNF747 ZNF749 ZNF750 ZNF75A ZNF75D ZNF76 ZNF761 ZNF763 ZNF764 ZNF765 ZNF766 ZNF768 ZNF77 ZNF770
ZNF771 ZNF772 ZNF773 ZNF774 ZNF775 ZNF776 ZNF777 ZNF778 ZNF780A ZNF780B ZNF781 ZNF782 ZNF784 ZNF785 ZNF786 ZNF787 ZNF789 ZNF79 ZNF790 ZNF791 ZNF792 ZNF793 ZNF799 ZNF8 ZNF80
ZNF800 ZNF805 ZNF808 ZNF81 ZNF812P ZNF813 ZNF814 ZNF816 ZNF821 ZNF823 ZNF827 ZNF829 ZNF83 ZNF835 ZNF836 ZNF837 ZNF84 ZNF841 ZNF844 ZNF845 ZNF846 ZNF85 ZNF850 ZNF860 ZNF862
ZNF865 ZNF875 ZNF878 ZNF879 ZNF880 ZNF883 ZNF891 ZNF90 ZNF91 ZNF92 ZNF93 ZNF98 ZNF99 ZNHIT1 ZNHIT3 ZP3 ZPR1 ZRANB2 ZRANB3 ZSCAN1 ZSCAN10 ZSCAN16 ZSCAN18 ZSCAN2 ZSCAN20
ZSCAN21 ZSCAN22 ZSCAN23 ZSCAN25 ZSCAN26 ZSCAN29 ZSCAN30 ZSCAN31 ZSCAN32 ZSCAN4 ZSCAN5A ZSCAN5B ZSCAN9 ZXDA ZXDB ZXDC ZZZ3
